SUPT16H
Homo sapiens, miEAA, miRTarBase mature

microRNAs (52):
hsa-miR-877-3p, hsa-miR-16-5p, hsa-miR-3116, hsa-miR-133b, hsa-miR-2861, hsa-miR-509-3p, hsa-miR-218-5p, hsa-miR-4430, hsa-miR-15b-5p, hsa-miR-30d-3p, hsa-miR-6842-3p, hsa-miR-1178-5p, hsa-miR-338-5p, hsa-miR-3652, hsa-miR-30a-3p, hsa-miR-25-3p, hsa-miR-6077, hsa-miR-6854-5p, hsa-miR-6798-5p, hsa-miR-6894-5p, hsa-miR-4633-3p, hsa-miR-6763-3p, hsa-miR-3127-5p, hsa-miR-133a-3p, hsa-miR-361-5p,
hsa-miR-6892-5p, hsa-miR-186-5p, hsa-miR-615-3p, hsa-miR-3135b, hsa-miR-4505, hsa-miR-3670, hsa-miR-494-3p, hsa-miR-6128, hsa-miR-18a-3p, hsa-miR-1253, hsa-miR-6874-5p, hsa-miR-376a-2-5p, hsa-miR-765, hsa-miR-484, hsa-miR-3934-3p, hsa-miR-5787, hsa-miR-15a-5p, hsa-miR-766-5p, hsa-miR-339-5p, hsa-miR-542-3p, hsa-miR-647, hsa-let-7c-5p, hsa-let-7b-5p, hsa-miR-296-3p, hsa-miR-195-5p,
hsa-miR-6500-5p, hsa-miR-30e-3p
